Gene list: safrole
Species: Homo sapiens
Database: Harmonizome dataset GeneRIF Biological Term Annotations
Description: A member of the class of benzodioxoles that is 1,3-benzodioxole which is substituted by an allyl group at position 5. It is found in several plants, including black pepper, cinnamon and nutmeg, and is present in several essential oils, notably that of sassafras. It has insecticidal properties and has been used as a topical antiseptic. Although not thought to pose a significant carcinogenic risk to humans, findings of weak carcinogenicity in rats have resulted in the banning of its (previously widespread) use in perfumes and soaps, and as a food additive. (Chemical Entities of Biological Interest Ontology, CHEBI_8994)
Set type: biological term
Association: gene-biological term associations from literature-supported statements describing functions of genes
Measurement: association by literature curation

Genes (3):
- CASP3 (caspase 3)
- CASP8 (caspase 8)
- CASP9 (caspase 9)
